CUGGAGA
Mus musculus, miEAA, miRBase Seed family mature

microRNAs (2):
mmu-miR-5114, mmu-miR-7094b-2-5p
